# mmu-miR-205

Organism: Mus musculus
Source: miRecords validated targets

Validated targets (4):
- Dok4 (docking protein 4): PMID 20103531
- Runx2 (runt related transcription factor 2): PMID 21628588
- Pten (phosphatase and tensin homolog): PMID 20103531
- Atp1a1 (ATPase, Na+/K+ transporting, alpha 1 polypeptide): PMID 20103531
